# Enterovirus D capsid protein 1B

Organism: Homo sapiens
Source: Enrichr library Virus-Host PPI P-HIPSTer 2020
Set type: human proteins that interact, or are predicted to interact, with a virus or viral protein
Resource: http://phipster.org/

Genes (17):
C4BPA, C2, SELP, NPM1, SEZ6L2, CSMD3, SRC, CD55, STAT1, FN1, APP, C1S, BRCA1, GRB2, SUSD4, CD46, SEZ6L
